Set: MM1.S
Species: Homo sapiens
Database: Enrichr library DepMap WG CRISPR Screens Broad CellLines 2019
Set type: genes whose CRISPR knockout reduces the fitness of a cancer cell line
Resource: https://depmap.org/

Genes (420):
ABCG1, ACLY, ADNP, ADSS2, AKT2, AMFR, ANKS6, ANP32E, APC, API5, ARHGAP45, ARHGEF5, ARID1A, ARID3A, ARID3B, ARMC5, ARPC2, ARPP19, ATIC, ATP1B3, ATP2C1, ATP5MC1, ATP5MG, ATP5PB, ATP5PO,
ATP6V0D1, ATXN7, ATXN7L3, AVEN, BCL2, BET1, BLOC1S3, BRD2, BRD8, BRIP1, C16orf86, C19orf25, CAB39, CAD, CALCB, CARM1, CASC3, CBFB, CBLN1, CBLN2, CCDC71L, CCDC74B, CCND2, CCNF, CD164,
CD2BP2, CDC25B, CDK12, CDK2AP2, CDRT15P3, CENPB, CERS2, CHKA, CHLSN, CIAO2A, CIT, CITED2, CMIP, CNPY2, COA5, COG6, COQ5, COX11, COX6A1, COXFA4, CPD, CPEB4, CR1L, CREBBP, CSDE1,
CTAGE9, CTBP2, CYFIP1, CYP2U1, CYP4F11, DCAF6, DDI2, DDRGK1, DERL2, DLST, DMAC1, DNAJB6, DNAJB9, DNMT1, DPF2, DPH2, DPM1, DPM3, DPPA2, DSCC1, DTHD1, DUSP22, ECT2L, EED, EEF1E1,
EFR3A, EHMT2, ELP4, EMC6, ENSA, ENY2, EP300, EPC1, EPC2, ERCC4, EXOC2, FADD, FBXL14, FBXW11, FDX1, FETUB, FIS1, FOCAD, FOXL2, FOXM1, FURIN, GABPB1, GADD45B, GATAD1, GATC,
GCSH, GFPT1, GGT1, GLS, GOLGA6L10, GOLGA6L6, GTF2H2, GTF2H5, GTF2I, H1-2, H1-4, H2AC14, H2AC18, H2AC7, H2AJ, H2BC10, H2BC15, H2BC18, H2BC21, H2BC3, H2BC5, H2BC7, H3-5, H3C1, H3C11,
H3C3, H3C4, H3C8, H4C12, H4C4, HLA-F, HNRNPA1L2, HS6ST1, HSP90AB1, HSPA8, HTR7, IFNA14, IFNLR1, IGF1R, IKBKB, IKZF3, IL12RB2, INO80D, IPPK, IRF1, IRF2, IRF4, IRS2, KAT7, KCNJ9,
KDM4A, KLF7, KLHL6, KMT2A, KMT5A, KPNA6, KRAS, KRT18, KRTAP10-8, KRTAP10-9, KRTAP19-3, KRTAP4-7, KRTAP5-9, KRTAP9-8, LCE1E, LCE3A, LIAS, LIN52, LIPT1, LRRC15, LST1, LUC7L2, LYZL4, MACROH2A1, MAF,
MAPK14, MAPKAP1, MARCHF9, MBNL1, MCRS1, MDM2, MEAF6, MED24, MED31, MEF2C, MEN1, MEPE, MEX3A, MGA, MICALL1, MIER3, MINDY2, MIX23, MPHOSPH6, MPZL1, MRPL30, MRPL37, MRPL44, MRPL51, MRPS28,
MRPS30, MT1G, MT2A, MTA2, MTRNR2L1, MTRNR2L9, MYCBP, MZT2A, NAA30, NAGLU, NAMPT, NCOA5, NDUFB2, NDUFB3, NDUFB7, NDUFB9, NDUFC1, NDUFC2, NDUFS1, NDUFS3, NDUFV2, NFKB1, NFKB2, NFYA, NGLY1,
NIPBL, NMNAT1, NPIPA5, NPIPB6, NPM3, NSFL1C, NSRP1, OAT, OAZ1, OGDH, OGFOD1, OR10A4, OR10C1, OR1E2, OR2A1, OR4N2, OR6C6, OR8A1, OR9G1, OSBP, OST4, OTX1, OVCA2, OVOL2, OXA1L,
PA2G4, PAICS, PDCD6IP, PDE12, PDS5A, PFAS, PFDN4, PGM3, PI4KB, PIGX, PIK3CA, PLEKHN1, POLE3, POLE4, POLQ, POU2AF1, POU2F1, PPIAL4D, PPIAL4G, PRAMEF17, PRKAA1, PRKAR1A, PRODH, PRPF39, PRRX1,
PSAT1, PSG8, PTPRU, PTTG1, RAB18, RAB4A, RAD1, RAF1, RAP2A, RBM15, RBM38, RBX1, RELB, RFC1, RFFL, RFK, RFWD3, RIPK3, RPL26L1, RPRD2, RPS10, SAP130, SCAF8, SDF2L1, SET,
SETBP1, SFR1, SGPP1, SH3RF2, SLBP, SLC1A5, SLC20A1, SLC22A17, SLC2A1, SLC35D1, SLC38A2, SLIRP, SLX9, SMAD7, SMARCA5, SMARCC1, SMG8, SNAP29, SNRPB2, SPDYE1, SPEF1, SPINT1, SRD5A3, SREK1, ST20,
STK11, SUB1, SUDS3, SUPT20H, SUPT7L, SUZ12, SYT15, SYVN1, TADA1, TADA2B, TAF12, TAF13, TAF3, TAF5L, TAF6L, TBC1D3F, TBP, TCF3, TESK1, TIPARP, TLE3, TMEM167A, TMEM178B, TMEM208, TMEM64,
TMEM87A, TMEM97, TOX4, TP53I3, TRIM49B, TRIM49C, TRIP6, TRIR, TRIT1, TRMT10C, TRNAU1AP, TRNP1, TSC2, TSC22D2, TTC14, UGT2B11, UMPS, UQCR10, USE1, USP17L5, UTP6, VKORC1L1, VOPP1, VPS39, VPS52,
VPS54, WBP1L, WDR59, WHAMM, ZBTB38, ZC3H11A, ZC3H13, ZFP57, ZFR, ZNF138, ZNF254, ZNF273, ZNF296, ZNF335, ZNF469, ZNF506, ZNF714, ZNF728, ZNF771, ZZZ3
